establishment of epithelial cell apical/basal polarity involved in camera-type eye morphogenesis (GO:0003412)
Mus musculus, miEAA, GO Annotations indirect mature

microRNAs (3):
mmu-miR-758-3p mmu-miR-24-3p mmu-miR-340-5p
